Gene list: HP_SUDDEN_DEATH
Species: Homo sapiens
Database: MSigDB 2026.2.Hs, Human Phenotype Ontology
Description: Sudden death. Rapid and unexpected death. [https://orcid.org/0000-0002-0736-9199]
Exact source: HP:0001699

Members (128):
GNAI2, AKT1, KCNE2, SCN8A, LRP6, P4HA2, DPP6, NKX2-5, TGFB3, TRDN, ENPP1, SYNE2, BAZ1B, WAS, WWOX, MYL2, KCNQ1, AGK, SGCD, ALG10B, TMEM270, FKBP6, LIMK1, RYR2, IKZF1,
LMNA, HLA-B, CLCF1, STX1A, FHOD3, ELN, DSP, DSC2, HADHA, GUF1, TAFAZZIN, TBL2, GTF2I, SLC4A3, SCN5A, PCSK9, GTF2IRD2, MYH7, PGM1, VPS37D, GNB2, DTNA, CALM1, ACADVL, ABCG8,
MYL3, TNNC1, RRAGD, LGI1, DNAJC19, TPM1, PKP2, CASQ2, KCNE1, LDLRAP1, MYBPC3, FIG4, ACAD9, GTF2IRD1, CLIP2, EIF4H, NCF1, JKAMP, MYLK, APOB, HRAS, CRLF1, LDB3, KCNH2, EYA4,
SLC32A1, CAV3, LDLR, SMAD3, ABCC6, CACNA1C, CPLX1, TSPYL1, HCN4, DNAJC30, RFC2, PTPN22, TNNI3, BUD23, SOST, UBR7, TECRL, TBC1D24, TNNT2, CPT1A, SCN1A, ABCA12, LEMD2, METTL27, GYS1,
RBM20, JUP, FLNC, DES, ANK2, GPD1L, HLA-DRB1, KCNJ2, CSRP3, FHL1, TMEM43, MYH6, NUP155, DST, PPA2, MYOZ2, SCN4B, SHQ1, TTN, EMD, DSG2, MLXIPL, SYNE1, ABCG5, TRIM63,
PRKAG2, CACNA2D1, KLHL24
